Organism: Homo sapiens
Source: ChEA3 tissue library, all tissues
Content: genes co-expressed with the factor in samples of this tissue

Co-expressed genes (300):
FOSL2, CSRNP1, MCL1, FOSB, LYZ, STX11, NFKBIZ, ZFP36, HBEGF, NLRP3, TRIB1, MEF2D, RELT, MYADM, PLBD1, PER1, CH507-42P11.8, ITPRIP, CEBPD, ELF4, AP5B1, MPEG1, MYO15B, OTUD1, KLF5,
CD1D, IRS2, AHR, IFFO2, KLF6, NOD2, ETS2, KLF2, TREM1, JUNB, PLA2G4F, SGK1, EMP1, POF1B, EHBP1L1, FUT4, JUND, FCGR2C, VIPR1, PPP1R15A, KLF13, SCPEP1, ITGAM, PLCB2, RHOB,
PTPRE, AOAH, TMEM127, FCN1, KCNQ1, TTC7A, MAN2B1, TAMALIN, VILL, PKP3, TNFSF13, HK3, SLC46A2, SLC26A3, TMEM170B, NFIL3, NBEAL2, MTMR11, VDR, SERTAD2, RGCC, GPA33, IRAK3, RAB44, AHNAK,
GPR15LG, DNM2, CFP, GADD45B, KLF9, PLXNB2, YPEL2, LGALS4, MGAT1, THEMIS2, CD300LB, IL10RA, STAT6, ZDHHC7, FAM3D, GRK2, ANXA1, CLCA4, CTDSP1, CAST, RP1-229K20.5, EMILIN2, JUN, LILRA1, KRT20,
PRKCD, THBD, SDCBP2, NXPE4, KLF11, NR4A1, GRN, TRIM29, LATS2, METRNL, CTSS, CD302, CDX2, RPS6KA4, ARAP1, ADCY7, MAP3K6, ENGASE, SIK1, VSIR, FGR, ADA2, GAA, MAPKAPK2, CERS3,
MAFB, CDX1, HR, EVPL, SERPINB8, ZNF750, ELL, SAMHD1, FOS, CDH17, ZC3H12A, RXRA, CD300E, TEP1, HSD11B2, PPTC7, BCL3, RNPEP, TMBIM1, ITPKC, ARHGAP27, FXYD3, MINK1, TMEM54, CSTA,
APOBR, PARVG, STXBP2, ATF3, LTK, CD4, ATP8B1, MS4A6A, FMNL1, LCE1C, BHLHE40, MYO1D, FCGBP, KDM2A, KCNK7, LILRB2, SH3BP1, ALS2CL, FBRS, ST14, MS4A12, FLG2, JOSD1, LMNA, LRP1,
KRTDAP, JDP2, LYPD8, ZG16, CLDN23, FUT3, MYO9B, TLE3, TGOLN2, RAB20, PHGR1, EPAS1, SNX18, ATXN1L, MAP3K3, PERP, PIGR, GPCPD1, OSBPL5, FGD2, SGMS2, MS4A4E, FLG, RIN3, TCIRG1,
AC000078.5, C19orf38, TICAM1, SLC26A2, JUP, SLC7A7, LYPD3, EFHD2, FAM120A, KHNYN, PLB1, FHIP1B, NBL1, LTB4R2, CALML5, FES, SCEL, KLF3, TYK2, ANXA11, TSPAN8, SH2B3, CEBPB, AGPAT2, RREB1,
PPL, IL13RA1, CEBPA, DUOXA1, SMCR8, MBD2, GRAMD4, MVP, ESYT2, IL17RA, ADGRE5, SRGN, KRT1, LGALS9, P2RY2, SUN2, CCDC88B, ZDHHC3, ST6GALNAC1, SYK, RRAS, DSC3, B3GNT3, ATG2A, PNPLA6,
MISP, CARD9, IER5, AQP3, ELF3, CAPNS2, MAFK, TLR4, LONRF3, MYH14, PPP1R15B, RNH1, LRP10, TRIM8, RARA, GRHL3, CLTB, LAD1, LGALS7B, PFKFB3, TNFRSF1B, BCL6, PRR15L, GNA13, SLC38A10,
MYD88, EMB, CACNA2D4, ACVRL1, TOM1, CLEC12A, PRMT2IP, FGL2, PNPLA2, CNNM4, ADAMTSL4, NAGA, LGALS3, AOC1, MALL, C5AR1, NHERF4, NOTCH2, CEACAM5, ITLN1, SACK1G, GAK, ARRB2, SERPINA12, SH3TC1

Transcription factor: KLF4 (KLF transcription factor 4)
